DIRAS2 (Homo sapiens): relations recorded in curated interaction databases

DIRAS2 interacts with ACE2 (BioGRID) [PMID 36057605]; ALYREF (BioGRID) [PMID 35173535]; ARHGAP24 (BioGRID) [PMID 36168627]; ATP5F1B (BioGRID) [PMID 35173535]; BTRC (BioGRID) [PMID 36199071]; CALM2 (IntAct) [PMID 16512683]; DIRAS1 (BioGRID) [PMID 33961781]; FAAP20 (BioGRID) [PMID 33961781]; FTO (IntAct/BioGRID) [PMID 28514442, 33961781]; HDAC6 (BioGRID) [PMID 35676659]; HDLBP (BioGRID) [PMID 36244648]; HRNR (BioGRID) [PMID 35173535]; HSP90AA1 (BioGRID) [PMID 35173535]; HSP90AB1 (BioGRID) [PMID 35173535]; HSPA5 (BioGRID) [PMID 35173535]; HSPA8 (BioGRID) [PMID 35173535]; HSPA9 (BioGRID) [PMID 35173535]; HTT (IntAct) [PMID 17500595]; JUN (IntAct) [PMID 25609649]; KRT1 (BioGRID) [PMID 35173535]; KRT10 (BioGRID) [PMID 35173535]; KRT16 (BioGRID) [PMID 35173535]; KRT2 (BioGRID) [PMID 35173535]; KRT6A (BioGRID) [PMID 35173535]; KRT9 (BioGRID) [PMID 35173535].
DIRAS2 interacts with LOXL2 (BioGRID) [PMID 31409639]; MYC (IntAct) [PMID 21150319]; NFKB1 (IntAct) [PMID 25609649]; PKM (BioGRID) [PMID 35173535]; PRKN (BioGRID) [PMID 35509820]; PSMD2 (BioGRID) [PMID 35173535]; PTPN13 (BioGRID) [PMID 35173535]; RAF1 (BioGRID) [PMID 36244648]; RAP1GDS1 (IntAct/BioGRID) [PMID 28514442, 32296183, 33961781]; RIPPLY1 (IntAct/BioGRID) [PMID 32296183]; SIRPD (IntAct/BioGRID) [PMID 28514442, 33961781]; SPOP (BioGRID) [PMID 32905556]; TRIM37 (BioGRID) [PMID 33194618]; TUBB4B (BioGRID) [PMID 35173535]; UNC13B (IntAct/BioGRID) [PMID 28514442, 33961781]; UNC45A (IntAct/BioGRID) [PMID 32296183]; VHL (BioGRID) [PMID 32161311]; ZNF581 (IntAct/BioGRID) [PMID 28514442, 33961781].